# YMB1

Organism: Homo sapiens
Source: Harmonizome dataset CCLE Cell Line Gene CNV Profiles
Set type: cell line
Association: gene-cell line associations by copy number variation of gene across cell lines
Measurement: copy number variation by microarray

Human breast cancer cell line; established from a 55 year-old human female. (BRENDA Tissue and Enzyme Source Ontology, BTO_0002404)

High copy number (1322):
LINC00273, NFIC, MAP1LC3C, YY1AP1, MIR3123, ALG10B, SHCBP1L, FBXO28, SMG7, SMG7-AS1, NCF2, APOBEC4, ARPC5, TEX35, MIR4742, WDR26, CNIH4, MIR320B2, MIR4427, MIR4424, DEGS1, KCNK1, NVL, LAMC2, C1orf220,
MAP3K21, TP53BP2, CNIH3, CCDC185, TLR5, SUSD4, LAMC1, NMNAT2, MTSS2, VAC14-AS1, IL34, VAC14, SF3B3, CDC42BPA, PSEN2, COQ8A, ITPKB, NUDCD3, RALGPS2, FAM20B, ANGPTL1, TOR3A, EGLN1, DISC2, COG2,
GNPAT, LOC149373, TTC13, EXOC8, MIR1182, FAM89A, ARV1, SPRTN, FSAF1, AGT, CAPN9, SIPA1L2, NTPCR, MAP10, H2BC26, H2AC25, PGBD5, MIR4666A, SPHAR, RAB4A, NUP133, ACTA1, URB2, ABCB10, RNF187,
TAF5L, C1orf35, MIR3620, MRPL55, WNT3A, ARF1, ZNF678, GJC2, PRSS38, IBA57, GUK1, LBR, WNT9A, SNAP47, MIR5008, JMJD4, ZNF847P, LOC100130093, TDRD5, KIAA1614, IER5, NPHS2, MR1, LINC01699, CEP350,
STX6, TOR1AIP1, TOR1AIP2, FAM163A, CACNA1E, TRIM11, H3-4, TRIM17, TEDDM1, GLUL, RGS8, LINC00272, RGSL1, RGS16, LOC284648, ZNF648, RNASEL, NPL, DHX9, LYST, LGALS8-AS1, NID1, GNG4, GPR137B, MIR1537,
ERO1B, HEATR1, SLC35F3, LINC01347, DUSP5P1, RHOU, CAPN8, DISP1, BROX, FAM177B, AIDA, FLJ23867, LHX4-AS1, QSOX1, LHX4, CHRM3, PLD5, FH, CHML, EXO1, OPN3, ZP4, LOC100130331, TSEN15, COLGALT2,
MIA3, HHIPL2, TAF1A, CCSAP, CAPN2, B3GALNT2, GGPS1, TBCE, MIR4671, MIR4753, COA6, LINC01354, TARBP1, CLK2, ENTREP3, SCAMP3, GPATCH2, RGL1, CD27, TAPBPL, CD27-AS1, EFNA1, DPM3, SLC50A1, LYPLAL1,
TGFB2-AS1, LYPLAL1-AS1, TGFB2, RRP15, ABL2, LINC00210, MIR664A, SNORA36B, MIR215, MIR194-1, IARS2, BPNT1, SLC30A10, EPRS1, RNU5F-1, RAB3GAP2, AURKAP1, TSNAX, SNRPD2P2, TRIM67, C1orf198, XPR1, MIR3121, ACTN2, LGALS8,
HSD11B1, G0S2, UTP25, MIR4260, CAMK1G, LAMB3, RASAL2-AS1, LOC730102, SDCCAG8, MIR4677, OBSCN, ACBD6, WDR64, ARID4B, LINC00184, IRF2BP2, LINC01132, KCNH1, LPGAT1, INTS7, SYT14, SERTAD4, SERTAD4-AS1, NEK2, SLC30A1,
RCOR3, TRAF5, LINC00467, RD3, KCTD3, TRAF3IP3, C1orf74, IRF6, DAP3, MSTO2P, EDEM3, C1orf21, PTGS2, PLA2G4A, LINC02817, KLRC4-KLRK1, KLRK1, MTX1, MIR92B, MUC1, THBS3, KRTCAP2, TRIM46, PCNX2, NUTM2D,
HLX, MTARC1, MARK1, C1orf115, MTR, MTARC2, LINC00582, SEC16B, GALNT2, CR2, PLXNA2, CR1, CR1L, EDARADD, RGS7, BRINP2, MIR205HG, MIR205, UBE2T, KMO, PAPPA2, ANGEL2, VASH2, TATDN3, FLVCR1-DT,
NSL1, FLVCR1, SMYD2, LINC00538, MIR3122, ATF3, DTL, PROX1, PACC1, NENF, SNORA16B, GARIN4, RPS6KC1, BATF3, HHAT, STUM, PARP1, CENPF, ACBD3, H3-3A, MIXL1, SDE2, LEFTY2, SRP9, LEFTY1,
PYCR2, TMEM63A, DNAH14, ATN1, C12orf57, PTPN6, MIR200C, MIR141, ENO2, PHB2, SCARNA12, C1RL-AS1, C1RL, RBP5, C1R, EMG1, LPCAT3, C1S, RASAL2, ACSM4, IBTK, PDC, ODR4, OCLM, TPR,
PRG4, SRGAP1, MIR29C, MIR29B2, LOC148696, CD34, CD46, DUSP10, AKT3, SCARNA3, LGR6, CD55, DYRK3, IL20, IL24, MAPKAPK2, IL10, RASSF5, IL19, RUMY4, PPIAL4G, ANKRD20A12P, MIR488, HYDIN, PPP1R12B,
PPP2R5A, PTPN14, LIN9, PFKFB2, YOD1, C4BPA, C4BPB, FCAMR, FCMR, PIGR, C1orf116, HMCN1, IVNS1ABP, GS1-279B7.1, NIBAN1, RNF2, CLSTN3, PEX5, TPBG, KICS2, OR10A7, OR6C74, OR6C6, NEUROD4, OR9K2,
TESPA1, USH2A, VPS72, TMOD4, PSMD4, RFX5, ZNF687, PI4KB, PIP5K1A, COP1, LEMD1, LOC284578, CDK18, MIR135B, LEMD1-AS1, SLC60A1, KLHDC8A, SRGAP2, EIF2D, ADORA1, KDM5B, CYB5R1, BTG2, BTG2-DT, PCAT6,
MYOG, ADIPOR1, CHIT1, CHI3L1, TMEM183A, PPFIA4, ZBED6, FMOD, OPTC, PRELP, SNORA77, LAX1, LINC00260, ATP2B4, SNRPE, ZC3H11A, LOC148709, MGAT4EP, RABIF, ASTN1, SPATA45, CDK2AP2, CABP2, AIP, PITPNM1,
EMBP1, SLC45A3, ELK4, SLC26A9, LOC284581, RAB29, PM20D1, NUCKS1, SLC41A1, AVPR1B, RUMY1, ENAH, SWT1, C12orf56, NUAK2, LRRN2, LINC00628, KISS1, GOLT1A, ETNK2, REN, MDM4, PIK3C2B, PPP1R15B, LAG3,
PTMS, CD4, GNB3, GPR162, P3H3, TPI1, CDCA3, SPSB2, USP5, TMEM81, CNTN2, RBBP5, NFASC, TMCC2, DSTYK, TNR, IKBKE, GPR152, RPS6KB2, PTPRCAP, CARNS1, CORO1B, PPP1CA, TBC1D10C, SOX13,
LINC00303, CDH3, ZFP90, CTRL, SLC12A4, DPEP3, DDX28, DPEP2, GFOD2, ENKD1, C16orf86, TMEM134, CABP4, TANGO6, CDH1, CHTF8, HAS3, SRGAP2B, TRMT1L, PLEKHG4, FHOD1, SLC9A5, XPOT, KCNK2, CTSE,
CFHR3, LINC02389, NRG1-IT3, COPS7A, RPL13P5, TSNAXIP1, PSKH1, CENPT, EDC4, NRN1L, NUTF2, THAP11, KLHL12, RAD9A, CLCF1, RIPOR1, SSH3, POLD4, AGRP, ANKRD13D, GRK2, LOC100130987, PRMT7, ESRP2, NFATC3,
SMPD3, SLC7A6, PLA2G15, SLC7A6OS, LOC439994, RBM34, PSMB10, LCAT, CARMIL2, CTCF, DUS2, ACD, PARD6A, RBPMS-AS1, GON4L, TBC1D30, GBA1, MLF2, HSD11B2, CFHR1, LEMD3, DUSP22, GNS, MIR548Z, MIR548C,
RHEX, RANBP10, OR2T10, PARP8, TBK1, TMCO5B, MSRB3, KCTD19, ZDHHC1, TPPP3, KDM2A, MYBPH, LOC390705, PPIAL4E, PRB3, ESRRG, GBA1LP, TMTC2, RBPMS, ATP6V0D1, POU5F1P4, SNORA14B, TOMM20, SOAT1, RASSF3,
LRRC36, ADAM15, DCST1, EFNA4, EFNA3, LOC100505666, DYRK2, YWHAH-AS1, YWHAH, SMIM19, AXDND1, SFRP1, GINS4, GOLGA7, GPAT4, SLC5A4, RFPL2, OR2T5, MIR555, MSTO1, CRB1, TPH2, OR2L3, OR2L2, TRHDE-AS1,
RAB21, TBC1D15, MRS2P2, FAABTP, ZFC3H1, THAP2, OR2T4, OR2M1P, OR2T33, OR2M7, OR14C36, OR2T12, OR2M2, OR2M4, OR2M3, PRB4, OR2M5, ZBTB41, IL22, IL26, AP1B1P1, SLC5A1, SPATA17, BRINP3, CPNE8,
CHRNB2, ADAR, CHRNB3, PMVK, CKS1B, LENEP, MIR4258, PYGO2, PBXIP1, SHC1, FLAD1, ZBTB7B, DCST2, IFNG, TTI2, MAK16, POFUT3, RGS21, SPRR2G, SPRR2C, LORICRIN, LELP1, PRR9, CAND1, SPRR4,
SPRR1A, VDAC3, DKK4, MIR486-1, NKX6-3, RGS18, PKLR, FDPS, HCN3, RUSC1, RUSC1-AS1, OR2T6, POLB, ASH1L-AS1, LHX9, C1orf53, PLEKHA6, WIF1, SFTPA2, DENND1B, DRG1, EIF4ENIF1, F13B, ASPM, SHE,
UBE2Q1, SLC20A2, RPSAP52, FBXO7, TIMP3, PLAT, RFPL3S, RFPL3, RTCB, LOC339666, BPIFC, LINC01012, PISD, FCSK, SPRR2F, KCNN3, OR2G6, LOC653513, PFN1P2, PIK3IP1, PATZ1, OR2T1, TSPAN8, PGLYRP3, PGLYRP4,
SPRR3, SPRR1B, LCE6A, SMCP, IVL, PRR14L, LTAP1, HAX1, LCE1C, DEPDC5, AQP10, ATP8B2, UBAP2L, CFAP141, TPM3, MIR190B, S100A7P3, S100A7A, DDX19A, ST3GAL2, LCE1B, LCE1A, SFI1, SAXO6, NEK7,
HMGA2, OR2T3, LGR5, MIR3909, TOM1, LCE5A, CRCT1, LCE3E, LCE3D, HMGXB4, CRNN, TDRD10, SPRR2D, SPRR2A, EMP1, RAP1B, SNORA70G, SPRR2B, ZMAT4, LINC01559, LOC100506083, S100A7, DDX19B, AARS1, IL6R,
AP3M2, EXOSC6, RPS27, DENND4B, SLC39A1, RAB13, JTB, CRTC2, CREB3L4, SLC27A3, GATAD2B, ILF2, NPR1, SNAPIN, NBPF15, SPRR2E, EPHX1, LCE4A, LCE2A, KPLCE, LCE2B, LCE2D, LCE3A, LCE2C, NBPF14,
S100A6, PTPRB, S100A13, S100A14, S100A16, S100A1, CHTOP, OR2L13, ASH1L, APOL3, RASD2, APOL5, MB, LINC00987, PZP2P, PZP, ZNF705A, CLEC4A, POU5F1P3, FLG, FLG2, LOC100507250, IKBKB, ANKRD36, MIR4764,
KCNMB4, S100A8, MIR3200, SLC35E4, SEC14L6, TCN2, PES1, S100A9, DUSP18, GAL3ST1, KPRP, LCE1F, IFFO1, GAPDH, MRPL51, SCARNA10, NCAPD2, MIR3928, RNF185, VAMP1, INTS3, LINC00937, PTPRR, S100A5, PLA2G3,
INPP5J, PTPRC, MIR4735, PLEKHG6, TNFRSF1A, SEC22B, NUP210L, S100A4, S100A3, S100A2, NDUFA9, SMTN, DYRK4, AKAP3, APOL4, ATP6V1G3, SCNN1A, LTBR, CLEC6A, PHC1, M6PR, KLRG1, RIMKLB, TUG1, CD9,
CABP7, SNORD111, UQCR10, SNORD111B, COG4, APOL6, LARGE-AS1, A2M-AS1, A2M, LINC00612, SELENOM, FOXJ2, C3AR1, TRHDE, NECAP1, SEC14L4, SDC4P, SEC14L3, NIPSNAP1, LOC440704, YEATS4, LYZ, CPSF6, MIR1279, NANOG,
NANOGNB, CLEC4C, SEC14L2, RNF215, MTFP1, CNOT2, PIANP, S100A12, ING4, ACRBP, SMG1P7, NOP2, LPAR5, CHD4, SCARNA11, CASQ2, VANGL1, NHLH2, DISC1, MIR3199-1, MIR3199-2, PITPNB, TTC28-AS1, NTF3, MIR181B1,
MIR181A1, BAG4, LSM1, SYN3, LINC02249, MORC2-AS1, ISX, CD101, TTF2, TRIM45, MIR942, NUP107, THOC5, FERRY3, RAD51AP1, KCNA6, GALNT8, FGF6, RPTN, S100A11, TCHHL1, TCHH, HRNR, CLEC4E, CLEC4D,
AICDA, MFAP5, A2ML1, MORC2, RFPL1S, RFPL1, ZMAT5, KCNA1, KCNA5, TAS2R31, NBPF10, ZNF703, CD163, CD163L1, DPPA3, APOBEC1, GDF3, TAS2R30, GRIN2B, MIR5087, CCDC157, KIAA1656, MAGOHB, KLRA1P, LINC03042,
KAT6A, VTCN1, PRH1, PRR4, TAS2R10, TAS2R9, ASCC2, ZNF384, TAS2R19, MCM5, TSNAX-DISC1, SLC22A15, TAS2R20, TAS2R50, TAS2R13, PRH2, TAS2R14, ANKRD26P1, ANK1, CD2, MIR320B1, LIMK2, XBP1, MN1, KCNT2,
STAR, ASH2L, NF2, LINC01252, FGF23, BEST3, S100A10, THEM5, THEM4, C2CD4D, LOC100132111, LINGO4, RORC, TDRKH, RIIAD1, OAZ3, MRPL9, EIF4EBP1, CFHR5, GJA8, FRS2, LRRC10, CCT2, MIR3913-2, MIR3913-1,
POTEH, CDC42SE1, C1orf56, MLLT11, TIPE2, SEMA6C, LYSMD1, GABPB2, GJA5, TAS2R8, TAS2R7, GOT1L1, EIF5AL1, CD58, PLPP5, ZNRF3-AS1, MAN1A2, TAS2R42, DDHD2, RPS10P7, MAB21L3, KLRC4, CLEC1B, CD69, LOC374443,
CLEC2A, CLEC2B, CLEC12B, CLEC12A, KLRF2, KLRF1, KLRB1, CLECL1, CLEC2D, PTGFRN, MIR554, CGN, TUFT1, ZNRF3, RHBDD3, EMID1, SETDB1, KLRC1, ANXA9, CERS2, PRUNE1, BNIPL, MINDY1, ATF7IP, CASTOR1,
OSBP2, TBC1D10A, SLC35E3, RAB3IP, CELF3, SNX27, GPHRB, C22orf31, LETM2, TNFAIP8L2-SCNM1, SCNM1, ADRB3, NSD3, ADGRA2, BRF2, LOC728024, YBX3, GAS2L1, OTUD7B, RAB11FIP1, ATP1A1, ATP1A1-AS1, CCDC117, KREMEN1, HSCB,
RBFOX2, TENT5C, HJV, RAB11A, CHEK2, CSRP1, MIR651, VCX2, MIR3653, SNORD125, AP1B1, RASL10A, EWSR1, IGSF3, CFHR2, OSM, OLR1, LIF, CLEC1A, CLEC9A, CLEC7A, OR11H1, ZNF281, CHRFAM7A, HORMAD2,
TIGAR, GABARAPL1, H2AJ, H4C16, WBP11, CCNQP1, GUCY2C, LINC00862, BEND3P3, PLBD1, SF3A1, PDZK1, NR5A2, MIR1231, MIR5191, PDIA3P1, CHD1L, ACP6, BCL9, PLEKHO1, DDX59, KIF14, POLR3C, RBM8A, NUDT17,
GNRHR2, TXNIP, ANO2, MGST1, MIR4767, ELF3, PHLDA3, MIR4511, TMEM52B, TIMM17A, LMOD1, WHAMMP1, GPR37L1, KLRD1, TNNT2, LAD1, TNNI1, ART4, C12orf60, SMCO3, ANKRD35, PIAS3, BCL2L14, PEX11B, SELENBP1,
OR2T2, RERG, STRAP, CD160, GPHRA, PRPF3, ANP32E, CA14, C1orf54, APH1A, NAV1, CIART, PRKAB2, LINC00624, FMO5, ATP23, ERLIN2, PLPBP, LIX1L, POLR3GL, ANKRD34A, SHISA4, IPO9, PSMB4, VPS45,
RNPEP, VWF, IGFN1, TMEM9, ECM1, SLC24A1, FALEC, DENND4A, CTSK, PARP11, RYR2, PTPRVP, LMO3, PTPN7, ARL8A, ERP27, ARHGDIB, PDE6H, MGP, ITGA10, PTPRO, EPS8, MRPS21, MDM2, CPM,
LOC100507424, RHNO1, FOXM1, MEGF11, CTSS, GOLPH3L, ENSA, HORMAD1, FAM86C2P, LOC728989, MCL1, ADAMTSL4, MIR4257, LOC100506844, RNA5SP411, POGZ, C22orf42, ASCL5, CACNA1S, FAM66C, SKP1P2, TARS2, RPRD2, MIR181A1HG, NRG1,
PKP1, LOC283440, MTMR3, CRACR2A, HYDIN2, NRIP2, ITFG2, FKBP4, GRK3, PRMT8, TSPAN9, PUDP, RERGL, KIF21B, UNC93B1, CACNA1C-IT3, VCX, LINC01139, DERA, LINC02167, NUDT8, TULP3, PSMG3, TFAMP1, PSMG3-AS1,
INAVA, GPR25, ALDH3B1, MIR4691, NDUFS8, TCIRG1, ARHGAP11A, PNPLA4, CACNA1C-AS1, MIR3974, RNF115, CAMSAP2, CACNA1C-AS4, TBX10, ALDH3B2, CHRNA7, RMND5A, RNF103-CHMP3, RYR3, USP17L4, LINC00940, MIR3649, INTS1, ACY3, DCP1B,
MAFK, TMEM184A, ETV6, WNT5B, STS, SLC22A10, LINC00942, KMT5B, ELFN1, FBXL14, MIR4655, LRTM2, SLC22A9, CTDSP2, MIR26A2, MIAT, MIR548J, CHKA, CFHR4, CRYBB2P1, SFTPA1, STYK1, C11orf24, DOC2GP, ADIPOR2,
CYP27B1, AVIL, EEF1AKMT3, TSFM, METTL1, CRYBA4, TFIP11, SRRD, HPS4, PRB1, TPST2, PLAAT5, LOC100128531, CRYBB2, MAD1L1, SYT2, LRP5, NDUFV1, GSTP1, VCX3A, CACNA2D4, MARCHF9

Low copy number (1114):
MIR3667HG, CEND1, MIR210, LOC143666, PIDD1, GATD1, PTDSS2, IFITM5, SIGIRR, CHID1, MIR210HG, RFX4, LOC100287944, HRAS, NLRP6, PGGHG, SLC25A22, APOA1, POLE4, RASSF7, CD151, ADGB, RPLP2, MUC5B, LRRC56,
TOLLIP-DT, CNTNAP5, IPCEF1, PKP3, MYRF, MUC2, MUC6, EPS8L2, XDH, IFITM3, IFITM1, HPCAL4, RNH1, LOC171391, TALDO1, IFITM2, TOLLIP, CCR6, POLR2L, EEF2K, BRSK2, CRACR2B, HIVEP3, SNORA52, PNPLA2,
TSPAN4, LMNTD2, MYRF-AS1, TPSG1, CACNA1H, DOC2A, INO80E, CFAP69, MIR548A2, BRD7P3, PLN, TSPYL4, CALHM5, CALHM6, NT5DC1, RSPH4A, GPRC6A, KPNA5, RWDD1, FAM162B, ZUP1, COL10A1, NUS1, RFX6, VGLL2,
LOC100287632, MIR548B, ASF1A, SPNS3, ADAM9, HS3ST5, C1QB, B4GALNT4, DRD4, SCT, CDHR5, AP2A2, CTNS, TMEM80, TAOK3, PHRF1, IRF7, ANO9, BEND3, FAAHP1, CALHM4, TRAPPC3L, HDAC2, MARCKS, MROCKI,
LOC286359, TOP1, STON2, CDC42EP3, FRK, TPI1P3, TSPYL1, FAM184A, MCM9, CROCC, HCN1, TAFA5, DEAF1, MYO10, TMC2, NCBP2AS2, NCBP2, KIRREL3, SLC35F1, MFAP2, CKM, LINC02880, SLC45A2, SMG1P2, LOC606724,
SLX1A-SULT1A3, SLX1A, SLX1B, LOC388242, BOLA2, LOC613038, SULT1A4, SULT1A3, BOLA2B, SLX1B-SULT1A4, PSMD13, TSPEAR, RPS9, PIGZ, LOC284395, KDM4B, KCNK7, SIRPB1, LOC100505718, SIRT3, RIC8A, CIMAP1A, BET1L, DSE, DCBLD1,
GOPC, DMBX1, ZNRD2, ZNRD2-DT, FAM89B, EHBP1L1, SCYL1, RBP3, APBA2, KCNJ11, NELL1, TMEM132C, FAM131C, ASB9, MIR99AHG, IGFBP7-AS1, KLC3, MIR3147, ATP2B2, DEFB108B, COL6A5, SIK1, IGSF9B, GPR158, HPSE2,
MAJIN, GPHA2, LGALS12, NAALADL1, PLAAT4, SNX15, ARL2-SNX15, SAC3D1, PLAAT2, ARL2, BATF2, TM7SF2, ZNHIT2, CDCA5, VPS51, ZFPL1, ZFTA, SPINDOC, RTN3, MIR612, LTBP3, NEAT1, CDC42EP2, MALAT1, LIG1,
ACOT9, INPP5A, LHX3, QSOX2, SIPA1, MIR4489, RELA, MIR4690, MAP3K11, CEP85L, CARHSP1, REG1A, LINC00313, MARK2, RCOR2, ZMIZ1-AS1, PPP2R5B, CDC42BPG, MRPL49, SYVN1, FAU, CATSPERH, EHD1, ATL3, TTTY16,
POLA2, SNAR-A2, SNAR-A12, SNAR-C5, SNAR-C1, SNAR-C2, SNAR-A1, SNAR-A13, LOC100288974, PCNX3, CAPN1, ROS1, LINC00319, SLC22A20P, MEN1, MAP4K2, SLC22A12, SLC22A11, RASGRP2, NRXN2, HMOX1, FRMD8, RHCE, RAB2A, CLCNKB,
POLR2G, TMEM179B, TMEM223, TAF6L, ZBTB3, SLC25A45, TIGD3, DPF2, NAA40, COX8A, FLRT1, TTTY12, MIR1237, RPS6KA4, SF1, BAD, GPR137, TRMT112, PPP1R14B, KCNK4, CATSPERZ, CCDC88B, PYGM, PRDX5, ESRRA,
MIR192, MIR194-2, GCLC, SPSB1, SLC22A6, SNHG1, CHRM1, SNORD30, SNORD31, SLC3A2, SNORD22, SNORD25, SNORD27, SNORD26, SNORD29, SNORD28, AHNAK, SCGB1A1, INTS5, GANAB, B3GAT3, C11ORF48, EEF1G, ROM1, CSKMT,
TUT1, UQCC3, UBXN1, SNORA57, BSCL2, HNRNPUL2, LRRN4CL, GNG3, TTC9C, HNRNPUL2-BSCL2, CLDN10-AS1, CLDN10, SCGB1D1, SCGB1D2, SCGB2A1, FTH1, RETREG1, MIR5692A1, PLCB3, FKBP2, SLC22A25, TRIM41, AGBL1, FADS2, MIR1908,
BEST1, RAB3IL1, TMEM258, FEN1, MIR611, FADS1, SPAG16, WDR74, STX5, NXF1, GRIP1, SCGB1D4, MACROD1, TRPT1, NUDT22, VEGFB, DNAJC4, FERMT3, DKKL1, SLC17A7, GFY, PTH2, ASRGL1, ATG2A, SLC22A8,
FBXO40, SPATA13, DAGLA, FADS3, MTA2, EML3, TMEM138, CYB561A3, VWCE, TKFC, TMEM216, DDB1, CPSF7, SYT7, LRRC10B, MIR4488, SPDYC, CD37, TEAD2, MCPH1, STIP1, KASH5, OPCML, PLAAT3, CNTN5,
PTPRN2, RPLP0P2, COL23A1, PRPS2, NALF1, SAXO4, LOXHD1, SRGAP3, MIR4324, SLC6A16, SLC15A3, CCDC86, PTGDR2, TMEM132A, TMEM109, MS4A10, PRPF19, ZP1, MS4A8, MS4A15, MS4A13, ZC3H12A, MS4A6E, MS4A7, MS4A5,
CD5, RUNX3, SLC22A24, FFAR3, HSPB7, INCENP, GUCA2B, KCNJ14, CYTH2, ZC3H4, RASIP1, MAMSTR, FUT1, IZUMO1, FGF21, EMP3, TMEM143, ODAD1, ZNF114, CARD8-AS1, CSF3R, MRPS15, OSCP1, SAE1, TAS2R43,
EVA1B, STK40, MNMIP1, ZMIZ1, LINC00301, LITATS1, CLCNKA, MS4A14, MS4A12, CLIC4, OR5AK2, OR5AK4P, YBX1, LOC100129924, C1orf50, P3H1, CLDN19, SVBP, ERMAP, SDHAF2, NTN5, MEIS3, DBP, CA11, SPHK2,
RPL18, GUCA2A, LMTK3, RIMKLA, SYNGR4, KDELR1, SNORD46, SNORD55, SNORD38B, SNORD38A, RPS8, HSD17B14, BCAT2, FOLR1, PHOX2A, INPPL1, FOLR2, MIR3190, MIR3191, BBC3, INAFM1, ZMYND12, PPCS, OTUB1, THRAP3,
MIR4255, CD6, MIR139, CDC20, MED8, MPL, ELOVL1, HYI, MS4A6A, OOSP2, MS4A3, VPS37C, MRPL16, BEST4, NDUFS5, DYNLT4, BTBD19, PLK3, EIF2B3, CABP5, PLA2G4C, OR5M1, OR5AP2, OR5AR1, OR9G1,
OR9G9, OR9G4, ZNF691, MFSD2A, NAPA-AS1, KPTN, NAPA, SCGB2A2, ANKRD36B, SELENOW, TPRX1, NOP53, SNORD23, TIE1, CFAP57, TMEM125, EBNA1BP2, CFAP144, C1orf210, SLC8A2, ZFP69B, ZNF684, SPACA4, SACK1E, ATP1A4,
PLEKHA4, PPP1R15A, KCNA7, NTF4, LIN7B, CGB8, CGB5, CGB7, CGB1, CGB2, SNAR-G1, SNAR-G2, CGB3, LHB, SNRNP70, RUVBL2, C19orf73, TULP2, TANC1, CCDC9, LSM10, SNORD103C, SDC3, STARD10, MIR4692,
ARAP1, PDE2A, DLG2, SZT2, MS4A4A, CLPB, MS4A2, SLC28A1, OR10V1, CBLIF, LRRC55, APLNR, SNORD96A, ZNF541, MTF1, YRDC, C1orf122, MANEAL, MYCL, TRIT1, MIR3162, OR4D11, OSBP, OR4D9, OR5AN1,
CARD8, ATG16L2, C5AR2, C5AR1, PUM1, PGA5, MIR4696, LIPT2, FOXJ3, BMP8A, SNORA55, HEYL, EDN2, ELSPBP1, CITED4, EXO5, SLFNL1, CTPS1, SLFNL1-AS1, SCMH1, SMAP2, TRPM4, SULT2B1, OR5A1, OR5A2,
FTL, GYS1, DHDH, TPBGL, B4GALT2, DNAH17, MIR326, SNORD15B, SNORD15A, KLHL35, RPS3, CCDC30, PRG2, PRG3, RHBDL2, SNORD103B, SNORD103A, SLC2A1-DT, ARTN, TCN1, MPEG1, DTX4, FAM111A, OR10V2P, ATP6V0B,
PTCH2, IRAK2, PXMP2, SSRP1, CNOT12, P2RX3, TRIM52, FHL3, UTP11, POU3F1, INPP5B, SF3A3, EHD2, MACF1, PPIE, PATL1, OR4D10, HRC, OR2AT4, KDM4A-AS1, KDM4A, SNAR-C3, SNAR-C4, CRX, PABPC4,
KCNE3, POLD3, SLCO2B1, SLC2A1, BICRA, MIR30C1, MIR30E, NFYC-AS1, LOC653486, LOC100506388, KCNQ4, GRWD1, GJB3, GJA4, GJB5, GJB4, CYP4Z2P, CYP4B1, CYP4A11, TAL1, PDZK1IP1, CYP4Z1, FOXE3, FOXD2-AS1, FOXD2,
CMPK1, NUCB1, RNF169, SERPINH1, ARRB1, MOGAT2, GDPD5, SLC43A1, TIMM10, SLC43A3, ZFP69, MATN1-AS1, UCP2, UCP3, DNAJB13, COA4, DPH2, MRPL48, MYCBP, RRAGC, GJA9-MYCBP, GJA9, FAM111B, GLYATL1, KYNU,
STX3, SULT2A1, SMIM12, MIR3659, LINC01343, BSPH1, P2RY6, RELT, NT5C1A, GRIK3, PPIEL, P4HA3, PGM2L1, CHRDL2, SPCS2, DHX34, RIMS3, FAM168A, EFCAB14, DLEU2L, CYP4A22, PPFIA3, LINC00853, GRIN2D, BAX,
GPR139, LOC283214, DGAT2, BTBD18, SELENOH, MAP6, TMX2, GFUS, UBE2L6, CLP1, MIR130A, SMTNL1, SERPING1, YPEL4, RTN4RL2, KCTD21, PRH1-PRR4, MATN1, LINC01144, HPDL, MUTYH, TOE1, AKR1A1, MMACHC, PRDX1,
PLEKHB1, CCDC163, ST3GAL3, TTTY5, RBMY2FP, KCTD14, L1TD1, MIR548AJ2, SLC35E1, IPO13, THAP12, SNORD95, BMP8B, ARHGEF17, P2RY2, OR4D6, NEU3, CLNS1A, TM2D1, PPME1, ALG6, FOXD3, USP1, OMP, MED19,
ZDHHC5, OR5M11, WNT11, NFYC, AAMDC, INTS4, XRRA1, CTNND1, PAAF1, OXCT2, THRSP, C2CD3, MIR4794, MIR4711, NASP, CCDC17, GDPD4, ALG8, NDUFC2-KCTD14, NDUFC2, OR5T3, RACK1, CYP2J2, DOCK4, FCHSD2,
AQP11, RSF1, RPS15AP10, MS4A1, TMEM69, GPBP1L1, KLHL27, PTPRF, CSGALNACT1, ITGB3BP, ANGPTL3, ATG4C, GLYATL2, B3GNT6, GLYAT, OR5M8, OR5M9, OR5M3, OR8U3, OR8J1, OR8U1, PRKAA2, TACSTD2, TMX2-CTNND1, ZMYM4,
ROCK1, DNAJC24, PHC2, ZNF362, MIR3605, ZSCAN20, MIR4420, RAB6A, OR8K1, OR8K3, OR5T1, OR8H1, RPE65, DEPDC1, NSUN4, FAAH, TSKU, UQCRH, SERBP1, TSPAN1, LRRC41, LURAP1, POMGNT1, MYO7A, ERCC2,
IL12RB2, EFCAB7, CAPN5, EMSY, C8B, PGM1, LOC100507634, TMEM61, MIR4426, MIR4422, SLC9A3-OT1, EXOC3, MIR1262, MIR4456, SLC9A3, KIAA0319L, MIR3671, MIR101-1, HMGB4, OR6Q1, OR9I1, OR10W1, OR9Q2, CNTF, ZFP91,
ZFP91-CNTF, CTRC, CASP9, EFHD2, HOOK1, C1orf87, GUCY2EP, ORC1, PRPF38A, CC2D1B, BTF3L4, KTI12, ZFYVE9, PLPP3, ANKRD13C-DT, CTH, MYSM1, INSL5, MIR3117, OR10Q1, IL23R, RAD54L, JUN, LOC283194, DMRTA2,
APOBEC3C, CDH13, COA7, TRIM62, AK2, AZIN2, DOCK7, GAB2, TUT4, GPX7, SHISAL2A, HPCA, TMEM54, LINC00466, LRRC32, FYB2, UVRAG, CYP4X1, BSND, FAM151A, CELA2B, JUN-DT, GADD45A, DIRAS3, USP35,
CSMD2-AS1, TESK2, OR5B2, OR5B12, OR5B21, LPXN, MIR761, FHAD1, NARS2, TXNDC12, RAB3B, MAGOH, CZIB, CPT2, SRSF11, ECHDC2, ZYG11A, C22orf46P, SNU13, DNAI4, DYNLT5, C1orf141, OR1S1, OR1S2, ANKRD13C,
MIR4535, PAK1, TTC4, CST7, MELTF-AS1, MELTF, FNDC5, RNF19B, S100PBP, OR8U8, ACSS1, MAST2, C8A, STIL, MSRA, MROH7, USP24, TEF, TTTY11, RNF11, GGTLC1, ZC3H7B, CST13P, CST8, GNG12,
AK4, OR5B17, OR5B3, CHADL, OR9Q1, TOB2, PHF5A, AKIRIN1, PIN1P1, OR2L5, OR2L1P, TTC39A, PODN, UBE2U, LOC100507564, NHSL3, LRRC40, LAPTM5, SLC35D1, MIER1, SGIP1, ACER3, APOBEC3D, ZNF337, L3MBTL2,
NANP, CSDC2, PMM1, POLR3H, XRCC6, DESI1, ACO2, ZYG11B, NINL, MROH7-TTC4, YARS1, APMAP, ENTPD6, VSX1, LOC284798, NXT1, CST2, MIR5095, CSTL1, CST4, CST9, CST3, MIR708, DIO1, YIPF1,
IFT25, CELA2A, TTC22, TMEM59, CYB5R5, MRPL37, MIR4781, LDLRAD1, TCEANC2, FLJ33581, LRRC42, RANGAP1, DMRTB1, SLC25A3P1, RAVER2, OSBPL9, GINS1, SYNC, TSLIG1, RBBP4, MIR5579, LINC01433, ADRA1D, POLE, SLC25A17,
SLC9A1, NKX2-2, NAPB, GZF1, CD93, LINC00656, CST1, NDC1, HSD52, MIR4766, ZBTB8B, RABL2B, CST11, CACHD1, DNAJB7, ST13, XPNPEP3, OMA1, NRDC, ATF4, RPS19BP1, ZNF185, SNORD43, SNORD83A, SNORD83B,
SNORD139, ABHD12, EPS15, CCDC134, FUT2BP, PAX1, ELAVL4, ALOX5AP, DOCK8, NKX2-4, XRN2, THBD, SSTR4, PYGB, MIR1292, NOP56, SNORD86, SNORD57, SNORA51, SNORD110, SNORD56, CPXM1, C20orf141, PCED1A, TMEM239,
DDRGK1, SLC4A11, FASTKD5, UBOX5-AS1, UBOX5, AVP, OXT, MRPS26, GNRH2, PCSK9, CDCP2, PARS2, CST5, ZBTB8A
